Organism: Danio rerio
Source: Alliance of Genome Resources disease annotations
Evidence codes: IEA electronic annotation

Associated genes (2):
- flnbb (filamin B b): implicated via orthology, IEA based on FLNB (Hsa)
- flnba (filamin B a): implicated via orthology, IEA based on FLNB (Hsa)

Disease: Boomerang dysplasia
An osteochondrodysplasia that is characterized by severe dwarfism, dislocated joints, club feet, distinctive facies and dysplastic tubular bones with boomerang-like bowing, has material basis in heterozygous mutation in the FLNB gene on chromosome 3p14.
Identifier: DOID:0050680
Synonyms: boomerang-like skeletal dysplasia; dwarfism with short, bowed, rigid limbs and characteristic facies; Piepkorn dysplasia
Parent terms: is a osteochondrodysplasia; is a Facies; is a Dwarfism
